RNA processing
Arabidopsis thaliana, Gene Ontology annotations

Any process involved in the conversion of one or more primary RNA transcripts into one or more mature RNA molecules.

Identifier: GO:0006396
Parent terms: is a primary metabolic process; part of gene expression; part of RNA biosynthetic process
Child terms with annotated genes: tRNA-type intron splice site recognition and cleavage (4); mitochondrial RNA processing (54); RNA 5'-end processing (27); rRNA processing (258); mRNA processing (369); tRNA processing (113); RNA splicing (334); snRNA processing (18); RNA 3'-end processing (70); chloroplast RNA processing (31); sno(s)RNA processing (15); regulatory ncRNA processing (57)
Aspect: biological process
Further genes annotated only to more specific terms: 790
Evidence codes: IBA biological aspect of ancestor; IDA direct assay; IEA electronic annotation; IGI genetic interaction; IMP mutant phenotype; ISS sequence or structural similarity; TAS traceable author statement

Genes annotated directly (23):
- TGH (SWAP (Suppressor-of-White-APricot)/surp domain-containing protein): acts upstream of or within, TAS PMID:16024589 | involved in, IEA
- AT1G55140 (Ribonuclease III family protein): acts upstream of or within, IGI with AT3G13740 PMID:25724636 | involved in, IEA
- NFD2 (Ribonuclease III family protein): involved in, IEA; IBA
- AT1G13030 (sphere organelles protein-like protein): acts upstream of or within, IMP PMID:27317682
- PEP (RNA-binding KH domain-containing protein): involved in, IMP PMID:19576878; IBA
- FIP1[V] (FIP1[V]-like protein): involved in, IGI with CPR5 PMID:35137215; IBA
- HCF107 (high chlorophyll fluorescent 107): acts upstream of or within, IMP PMID:11549768 | involved in, IMP PMID:15918885; IEA
- ESP1 (hydroxyproline-rich glycoprotein family protein): acts upstream of or within, IMP PMID:17008405
- HCF109 (high chlorophyll fluorescent 109): acts upstream of or within, IMP PMID:8768377
- CLPR1 (CLP protease proteolytic subunit 1): involved in, IDA PMID:11034340
- CP29 (chloroplast RNA-binding protein 29): acts upstream of or within, IMP PMID:23110894
- ESP4 (HEAT repeat-containing protein): acts upstream of or within, IMP PMID:17008405
- CPSF30 (cleavage and polyadenylation specificity factor 30): acts upstream of or within, TAS PMID:16500995; IDA PMID:17576667
- AT1G05970 (RNA-binding (RRM/RBD/RNP motifs) family protein): acts upstream of or within, IMP PMID:28808009 | involved in, IMP PMID:28808009; IBA
- AT4G31200 (SWAP (Suppressor-of-White-APricot)/surp RNA-binding domain-containing protein): involved in, IDA PMID:36282917; IMP PMID:36282917; IEA
- RRC1 (RNA recognition motif (RRM)-containing protein): involved in, IMP PMID:36282917; IEA
- DRT111 (D111/G-patch domain-containing protein): involved in, IMP PMID:36282917; IEA
- AT3G13740 (Ribonuclease III family protein): acts upstream of or within, IGI with AT1G55140 PMID:25724636 | involved in, IEA
- AT4G37510 (Ribonuclease III family protein): involved in, IEA; IBA
- PRL1 (pleiotropic regulatory locus 1): involved in, IGI with CPR5 PMID:35137215
- RBP31 (31-kDa RNA binding protein): acts upstream of or within, TAS PMID:7972518
- DCL1 (dicer-like 1): acts upstream of or within, ISS PMID:12225663 | involved in, IEA
- AT1G01760 (denosine deaminases acting on tRNA): involved in, IEA; IBA

Genes annotated directly: involved in, IBA (34):
AT1G03560, AT1G06710, AT1G14170, AT1G51580, AT1G55890, AT1G56310, AT2G22600, AT2G32630, AT2G36110, AT2G48100, AT3G11770, AT3G12410, AT3G12430, AT3G12440, AT3G12460, AT3G12470, AT3G59040, AT3G62320, AT4G13885, AT4G18375, AT5G06450, AT5G09560, AT5G13770, AT5G16420, AT5G30495,
AT5G40310, AT5G48350, AT5G61990, BTR1L, FLK, HEN4, HYL1, RCF3, WRNEXO

Genes annotated directly: involved in, IEA (125):
- AGL26 (tRNA (cytidine(34)-2'-O)-methyltransferase)
- AT1G03502 (ncRNA)
- AT1G03935 (ncRNA)
- AT1G06547 (ncRNA)
- AT1G08103 (ncRNA)
- AT1G08113 (ncRNA)
- AT1G08117 (ncRNA)
- AT1G08123 (ncRNA)
- AT1G08643 (ncRNA)
- AT1G09083 (ncRNA)
- AT1G14640 (SWAP (Suppressor-of-White-APricot)/surp domain-containing protein)
- AT1G14650 (SWAP (Suppressor-of-White-APricot)/surp domain-containing protein / ubiquitin family protein)
- AT1G15470 (Transducin/WD40 repeat-like superfamily protein)
- AT1G18050 (SWAP/surp RNA-binding domain protein)
- AT1G18745 (ncRNA)
- AT1G20580 (Small nuclear ribonucleoprotein family protein)
- AT1G20920 (P-loop containing nucleoside triphosphate hydrolases superfamily protein)
- AT1G22660 (Polynucleotide adenylyltransferase family protein)
- AT1G28090 (Polynucleotide adenylyltransferase family protein)
- AT1G52730 (Transducin/WD40 repeat-like superfamily protein)
- AT1G60080 (3'-5'-exoribonuclease family protein)
- AT2G08725 (ncRNA)
- AT2G17580 (Polynucleotide adenylyltransferase family protein)
- AT2G19870 (tRNA/rRNA methyltransferase (SpoU) family protein)
- AT2G28450 (zinc finger (CCCH-type) family protein)
- AT2G29670 (Tetratricopeptide repeat (TPR)-like superfamily protein)
- AT2G35387 (ncRNA)
- AT2G35742 (ncRNA)
- AT2G35744 (ncRNA)
- AT2G43960 (SWAP (Suppressor-of-White-APricot)/surp domain-containing protein)
- AT2G46192 (ncRNA)
- AT3G04775 (ncRNA)
- AT3G04975 (ncRNA)
- AT3G05325 (ncRNA)
- AT3G05355 (ncRNA)
- AT3G07590 (Small nuclear ribonucleoprotein family protein)
- AT3G09105 (ncRNA)
- AT3G09620 (P-loop containing nucleoside triphosphate hydrolases superfamily protein)
- AT3G09855 (ncRNA)
- AT3G11964 (RIBOSOMAL RNA PROCESSING 5)
- AT3G13210 (crooked neck protein, putative / cell cycle protein)
- AT3G15610 (Transducin/WD40 repeat-like superfamily protein)
- AT3G17740 (uncharacterized protein)
- AT3G21300 (RNA methyltransferase family protein)
- AT3G27180 (S-adenosyl-L-methionine-dependent methyltransferases superfamily protein)
- AT3G27600 (SWAP (Suppressor-of-White-APricot)/surp RNA-binding domain-containing protein)
- AT3G48830 (tRNA nucleotidyltransferase/polyA polymerase family protein)
- AT3G49130 (SWAP (Suppressor-of-White-APricot)/surp RNA-binding domain-containing protein)
- AT3G51110 (Tetratricopeptide repeat (TPR)-like superfamily protein)
- AT3G52120 (SWAP (Suppressor-of-White-APricot)/surp domain-containing protein / D111/G-patch domain-containing protein)
- AT3G61198 (ncRNA)
- AT4G00975 (ncRNA)
- AT4G02840 (Small nuclear ribonucleoprotein family protein)
- AT4G04205 (ncRNA)
- AT4G06965 (ncRNA)
- AT4G08615 (ncRNA)
- AT4G08625 (ncRNA)
- AT4G15520 (tRNA/rRNA methyltransferase (SpoU) family protein)
- AT4G16200 (SWAP (Suppressor-of-White-APricot)/surp domain-containing protein)
- AT4G17610 (tRNA/rRNA methyltransferase (SpoU) family protein)
- AT4G26600 (S-adenosyl-L-methionine-dependent methyltransferases superfamily protein)
- AT4G28200 (U3 small nucleolar RNA-associated-like protein)
- AT4G38020 (tRNA/rRNA methyltransferase (SpoU) family protein)
- AT5G01505 (ncRNA)
- AT5G01515 (ncRNA)
- AT5G02645 (ncRNA)
- AT5G06520 (SWAP (Suppressor-of-White-APricot)/surp domain-containing protein)
- AT5G09505 (ncRNA)
- AT5G10800 (RNA recognition motif (RRM)-containing protein)
- AT5G11010 (Pre-mRNA cleavage complex II protein family)
- AT5G12280 (SWAP (Suppressor-of-White-APricot)/surp RNA-binding domain-containing protein)
- AT5G14460 (Pseudouridine synthase family protein)
- AT5G14580 (polyribonucleotide nucleotidyltransferase)
- AT5G15390 (tRNA/rRNA methyltransferase (SpoU) family protein)
- AT5G22100 (RNA cyclase family protein)
- AT5G23690 (Polynucleotide adenylyltransferase family protein)
- AT5G28740 (Tetratricopeptide repeat (TPR)-like superfamily protein)
- AT5G38890 (Nucleic acid-binding, OB-fold-like protein)
- AT5G41270 (RNase P Rpr2/Rpp21 subunit domain protein)
- AT5G41770 (crooked neck protein, putative / cell cycle protein)
- AT5G45990 (crooked neck protein, putative / cell cycle protein)
- AT5G51140 (Pseudouridine synthase family protein)
- AT5G55100 (SWAP (Suppressor-of-White-APricot)/surp domain-containing protein)
- CER7 (3'-5'-exoribonuclease family protein)
- CLPS3 (CLP-similar protein 3)
- CLPS5 (CLP1-similar protein 5)
- CRR2 (Tetratricopeptide repeat (TPR)-like superfamily protein)
- CSTF77 (Tetratricopeptide repeat (TPR)-like superfamily protein)
- DCL2 (dicer-like 2)
- DCL3 (dicer-like 3)
- DCL4 (dicer-like 4)
- ELF5 (proline-rich family protein)
- EMB140 (EMBRYO DEFECTIVE 140)
- emb1644 (Small nuclear ribonucleoprotein family protein)
- EMB2770 (pre-mRNA splicing factor-like protein)
- HEN2 (RNA helicase, ATP-dependent, SK12/DOB1 protein)
- La1 (La protein 1)
- La2 (RNA recognition motif (RRM)-containing protein)
- LARP6a (RNA-binding protein)
- LARP6b (RNA-binding protein)
- LARP6c (RNA-binding protein)
- MEF29 (Pentatricopeptide repeat (PPR) superfamily protein)
- MTR4 (RNA helicase, ATP-dependent, SK12/DOB1 protein)
- NAP57 (homologue of NAP57)
- OLI2 (S-adenosyl-L-methionine-dependent methyltransferases superfamily protein)
- POP4 (ribonuclease P family protein)
- PRP39 (Tetratricopeptide repeat (TPR)-like superfamily protein)
- PRP39-2 (Tetratricopeptide repeat (TPR)-like superfamily protein)
- RIF10 (polyribonucleotide nucleotidyltransferase)
- RNEE/G (RNAse E/G-like protein)
- RRP45a (ribonuclease PH45A)
- RS31 (RNA-binding (RRM/RBD/RNP motifs) family protein)
- RS40 (arginine/serine-rich splicing factor 35)
- RS41 (RNA-binding (RRM/RBD/RNP motifs) family protein)
- RTL1
- RTL2 (RNAse THREE-like protein 2)
- RTL3 (RNAse THREE-like protein 3)
- SmD3 (snRNP core protein SMD3)
- SNOR105 (ncRNA)
- SNOR108 (ncRNA)
- TPR4 (Tetratricopeptide repeat (TPR)-like superfamily protein)
- U3B (ncRNA)
- U3D (ncRNA)
- U49.1 (ncRNA)
- Y14 (RNA-binding (RRM/RBD/RNP motifs) family protein)
